Organism: Homo sapiens
Source: Enrichr library Orphanet Augmented 2021
Set type: genes associated with a disease
Resource: http://www.orphadata.org/

Genes (101):
AAMP, ACD, ADISSP, ADRM1, ALDOA, APEH, ARHGDIA, ARMC6, ATAD3A, AUP1, B3GAT3, BOP1, BRMS1, CCDC124, CCDC137, CCDC22, CDC37, COASY, COPE, CPSF1, CTU2, CUEDC2, CYC1, DCAF15, DDX39A,
DDX41, DDX49, DDX54, DHPS, DUS3L, E2F4, EIF3G, EIF5A, ERAL1, EXOSC5, FARSA, FBXL6, FPGS, GET3, GFUS, GPAA1, GPS1, GTF2F1, GTF3C5, IDH3G, LMAN2, LYPLA2, MCRS1, METTL26, MIIP,
MLST8, MRPL12, MRPL28, MRPL38, MRPS2, MRPS34, NAA10, NDOR1, NDUFV1, NHP2, NOC2L, NOC4L, PES1, PIH1D1, PPP1CA, PPP4C, PQBP1, PRCC, PRELID1, PRPF31, PTGES2, PUF60, RBM42, RFXANK, RHOT2,
RNF40, RPL8, RPUSD1, RRP9, SART1, SCAMP3, SCYL1, SF3B4, SLC75A1, SNRPA, SNRPB, SRRT, SSNA1, TARBP2, TBL3, TELO2, THOC6, TRMT1, TRMT2A, TUFM, UNC45A, WDR18, WDR46, YJU2, ZNF408,
ZNRD2

Gene list: DDX41-related hematologic malignancy predisposition syndrome ORPHA:488647
